Disease: geleophysic dysplasia 2
Species: Caenorhabditis elegans
Database: Alliance of Genome Resources disease annotations
Description: A geleophysic dysplasia that has material basis in heterozygous mutation in exon 41 or 42 of the FBN1 gene on chromosome 15q21.1.
Identifier: DOID:0111726
Synonyms: GPHYSD2
Parent terms: is a autosomal dominant disease; is a geleophysic dysplasia
Evidence codes: IEA electronic annotation

Associated genes (1):
- mua-3 (Transmembrane cell adhesion receptor mua-3): implicated via orthology, IEA based on FBN1 (Hsa)
